Organism: Xenopus laevis
Source: Gene Ontology annotations
Aspect: biological process
Evidence codes: IEA electronic annotation

Genes annotated directly (1):
- jak2.L (Janus kinase 2 (a protein tyrosine kinase) L homeolog): acts upstream of or within, IEA

Further genes annotated to more specific terms (16):
- bcl6.S (BCL6, transcription repressor S homeolog)
- sox12.S (SRY-box 12 S homeolog)
- hsph1.S (heat shock protein family H (Hsp110) member 1 S homeolog)
- tp53bp1.L (tumor protein p53 binding protein 1 L homeolog)
- brd4.L (bromodomain containing 4 L homeolog)
- kmt5c.L (lysine (K)-specific methyltransferase 5C L homeolog)
- hmces.L (5-hydroxymethylcytosine binding, ES cell specific L homeolog)
- svep1.L (sushi, von Willebrand factor type A, EGF and pentraxin domain containing 1 L homeolog)
- klhl25.L (kelch like family member 25 L homeolog)
- hsph1.L (heat shock protein family H (Hsp110) member 1 L homeolog)
- bcl6.L (BCL6, transcription repressor L homeolog)
- kmt5b.S (lysine methyltransferase 5B S homeolog)
- kmt5b.L (lysine methyltransferase 5B L homeolog)
- ambra1.S (autophagy/beclin-1 regulator 1 S homeolog)
- brd4.S (bromodomain containing 4 S homeolog)
- foxo3.L (forkhead box O3 L homeolog)

GO term: positive regulation of cell activation
Any process that activates or increases the frequency, rate or extent of activation.
Identifier: GO:0050867
Synonyms: up regulation of cell activation; up-regulation of cell activation; upregulation of cell activation
Parent terms: is a positive regulation of cellular process; is a regulation of cell activation; is a positive regulation of multicellular organismal process
Regulates: positively regulates cell activation
Child terms with annotated genes: positive regulation of leukocyte activation (15); positive regulation of platelet activation (1)
